Organism: Mus musculus
Source: Mouse Genome Informatics, Mammalian Phenotype annotations of single-gene genotypes

Genes whose perturbation gives this phenotype (10):
- P4ha1 (procollagen-proline, 2-oxoglutarate 4-dioxygenase (proline 4-hydroxylase), alpha 1 polypeptide): P4ha1<tm1Jomy>/P4ha1<tm1Jomy> PMID:17135260
- Wdr19 (WD repeat domain 19): Wdr19<twto>/Wdr19<twto> PMID:22228095
- Os (oligosyndactylism): Os/Os<+>
- Grem1 (gremlin 1, DAN family BMP antagonist): Grem1<tm1Azun>/Grem1<tm1Azun> PMID:15201225
- Dync2i2 (dynein 2 intermediate chain 2): Dync2i2<tm1Blnw>/Dync2i2<tm1Blnw> PMID:28379358
- Gdf5 (growth differentiation factor 5): Gdf5<bp-3J>/Gdf5<bp-3J> PMID:8145850; Gdf5<bp-J>/Gdf5<bp-J> PMID:8145850
- Gas1 (growth arrest specific 1): Gas1<tm1Fan>/Gas1<tm1Fan> PMID:12399319
- Tctn2 (tectonic family member 2): Tctn2<tm1.1Reit>/Tctn2<tm1.1Reit> PMID:21725307
- Ddrgk1 (DDRGK domain containing 1): Ddrgk1<em1Brle>/Ddrgk1<em1Brle> PMID:28263186
- Ofd1 (OFD1, centriole and centriolar satellite protein): Ofd1<tm1Bfra>/Ofd1<tm1Bfra> PMID:20920500

Phenotype: abnormal limb mesenchyme morphology
any structural anomaly in the primordial embryonic connective tissue of the developing limbs, autopods and digits, consisting of mesenchymal cells supported in interlaminar jelly, that derive mostly from the mesoderm and contribute to limb connective tissue, bone and musculature in conjunction with myotome cells
Identifier: MP:0011261
Synonyms: abnormal limb bud mesenchyme
Parent terms: is a abnormal limb bud morphology
